Transcription factor: LHX9 (LIM homeobox 9)
Species: Homo sapiens
Database: TFLink, small- and large-scale evidence

Targets (759):
POLR1H, SAMD4A, KTN1, MYCBP, DNMBP, ACYP2, NEK7, PSMC1, BMP4, MSX2, ARMH4, BIRC3, POU2F3, SMARCA4, SAE1, ELP2, RBM48, DARS2, VEZF1, ZFHX3, CLPP, CISD1, EFCAB5, FBXO5, WWTR1,
TXNL4B, RTKN, SMAD7, TRIB3, NKX3-2, GPR3, MEF2C, UTS2B, QRSL1, VPS41, SULT2B1, MICU2, DCAF13, CENPL, HGS, DEFB104A, ABT1, ADNP, SSR1, ZNF235, JMJD1C, DENND3, FRG1, DPCD, SGPP1,
ZNHIT3, DNAH11, ZMYND8, SHROOM2, KDM1A, FCSK, CBX5, CNTN2, MAT2B, PCNX4, BCL2L15, MFSD12, METTL13, C2CD3, LINC03040, EGFR, DHX33, NET1, TTF2, TBC1D10A, HMG20A, ZNF251, POU2F1, BBS9, GRK6,
HARS1, SPOP, ZSCAN9, GALNS, ITGAV, VPS35L, KDM5A, GNPNAT1, RMND5A, ZFP62, NCOA2, FRYL, DENND4A, MCC, EMG1, TPM3, EHD4, CAPS2, DCTN4, SPTY2D1, FADS1, TLX3, SHB, PDCL, NAMPT,
CORO2A, KDSR, CEP76, PIH1D1, KPNA2, PUM3, TANK, LRTOMT, ZW10, ARID4A, NOP10, YOD1, CUEDC2, NDUFAF8, ARL8B, VMP1, ADM, POLR3A, DPAGT1, TXNRD1, MKRN2OS, ENC1, PARS2, CCDC192, ALDH3A2,
RNF125, RHEB, IMMT, GPR180, HSPB1, TGFBR2, COX7B, MYPN, CDKAL1, ZNF688, CYREN, CSNK1A1, HIVEP3, OSBP, ZNF558, KBTBD2, GSR, IRAK4, TNK2, CTHRC1, LLGL2, CRTAP, PREB, CCNG2, ZFYVE26,
TLE3, LARP4, PMEL, CHCHD5, FBXO46, SP1, ZDHHC1, HMGA1, ALDOA, MCU, FAM47E, PRPF19, TEX15, KCNK1, MAN1C1, LEKR1, GRHL3, CDCA2, WASHC3, RTN4IP1, CSDE1, BRCA1, AKAP1, SULT6B1, DEXI,
GLI2, DCT, HLA-DRA, EAF1, NGEF, RNF181, PECR, BCAS2, HDAC4, PHLDA1, ADAMTS17, TBP, KPNA4, TEPSIN, HMGA2, SLC25A37, TEDC1, PHLDB1, ZNF225, CYB5B, ING1, POLL, KIAA0319, RAB7A, GALNT5,
ZNF286A, BAZ2B, UBAP1, EIF4E, HEATR1, VDAC2, GPR108, AADAT, MGST1, SYTL2, TRIP10, EML2, TESK2, TCF7L2, TTC23, ACAA1, ABR, TFDP2, ASCC1, SPG11, EMC7, PORCN, OGA, GRWD1, FADS2,
SRD5A3, CPVL, KRTAP4-9, ARHGAP32, SPRED1, PIERCE2, B3GNT5, SRSF8, COX16, RPL17, METTL17, SND1, AHCYL2, SLC25A32, PGBD4, DDX60L, METTL25, CCT6B, ZNF195, PARN, CCT8, ANKRD40, CCDC174, ADGRF1, U2SURP,
CNTD1, MGAT5B, THAP1, MIGA2, CREBRF, USP2, NLN, ARID1A, KRT15, CARD10, TIMM44, HPF1, ASPH, PSMB7, CLIP4, PIK3R1, NEK10, TMPRSS11F, ZNF738, ZNF281, SH3GLB2, PSMB1, FDXR, VPS25, IGF2BP3,
TBC1D30, AIRIM, PCID2, NRDC, S100A2, GABPA, IL1R1, SLC4A7, COPS4, SLU7, FSTL4, FABP5, ZNF146, C1QTNF6, CHN2, TPGS1, FGL1, TBC1D9, COA3, STX18, RIC8B, ENAH, TK2, SLC71A3P, ZNF263,
RRAS, ELOC, DHX38, GIGYF2, ARAP2, PCGF6, SLC7A8, GOT1, EVI5L, RPS24, CLNK, PFKFB2, MDC1, MIOS, SNX17, SHF, ZFX, CENPT, PLPP5, CD68, METTL6, COPE, TRAV8-3, MFSD11, YAP1,
ALG9, CNOT3, RNF10, NME2, CAPNS1, KPNA1, C15orf61, HMGB2, BLID, ACOT8, ATP6V1D, PSEN1, SLC26A7, ATP5F1B, SUPT4H1, ARL17A, SCAF1, PPP1R37, TMEM243, NF2, RUFY3, PPP4R3B, KRTAP2-4, CDK19, RAB5B,
PAF1, MED29, KLHL41, ERAP1, PAM, RBM39, GINM1, PDGFC, SLC16A1, ARHGAP18, TTLL6, ZNF304, STPG1, RSPO2, GEM, NPIPB8, OPA3, CRYGS, MZT2A, ITGA1, IRX4, BNIP2, DLG5, NME1, CEP97,
SYNE2, MTFR2, GTPBP1, OTUB2, PPP3CA, DRD2, SLC11A2, ECSIT, ANAPC15, ZBTB11, WWOX, SCO1, SNAI3, MAP3K9, SESN2, SPATS2L, BCL2L2, ABI2, FNIP2, MNT, TMEM41B, BAALC, TRMT1, GPR156, ALDH18A1,
HLCS, ARHGEF28, KIF1B, B4GALT4, PRNP, MTHFD1L, SIN3B, PFKM, TOMM40L, EIF3E, SCNN1A, SMC4, AGPAT4, IPMK, TBC1D10B, PCGF1, PRPF40B, SELENOK, TNRC6B, ZNF608, RLBP1, LY6K, PLAAT3, PPP2R5B, SAMD11,
VARS2, MACF1, HEXIM2, GBA1, ING4, FZD2, DNAAF3, IL1RAP, P2RX6, MSI2, RGS20, H2AC11, KIAA0513, KRT23, GNAI2, DDX39B, DST, EIF2AK3, TUBGCP3, MMP1, SLC41A2, CTSB, XPO6, SMUG1, COPS7A,
VIPAS39, PRKAR1A, SLC20A2, EIF2B5, PDP1, INO80C, PAPLN, KLHDC8B, NDST3, VPS45, RPS6KA1, LAPTM4A, UTRN, PFN2, PUS7L, DKK1, NEDD4L, SATB2, GOLPH3L, ITGA2, GRAMD2B, RAB11A, SLC22A5, BAZ1A, THAP7,
COX6C, DCBLD2, NR0B2, RBM14, STRA6, YARS2, CAPN3, ELP3, RFFL, PLEKHH3, NUMA1, OR12D3, ZNHIT1, ALKBH5, KLF14, PCYOX1L, MRTFA, NDEL1, ELL2, RPL17-C18orf32, ATG10, GOLGB1, LY6G5C, ODAD2, GSN,
MCRS1, TNRC18, USP1, ARB2A, CFI, RUVBL1, DSC2, EIF1, MATR3, ARMH1, PRKCE, ZNF267, RBBP8, DDX49, CXXC1, NXN, CS, TDRKH, ARNT, WIPF2, HABP2, PMAIP1, GULP1, PEX1, XPNPEP1,
CASP4, IFNAR1, CCT6A, ATP2C1, N4BP2L2, GBE1, WSB2, ALDH1A2, BZW2, ANKRD54, YJU2, H2BC4, STAT2, SPOCD1, GOSR2, MED19, PHLPP1, FBXO34, LYPD1, SLC38A10, ACOX2, PLPP3, SEMA3B, WDR1, IFT80,
PTBP1, BPIFC, PLXNA4, NGDN, PRR13, ADAMTSL5, EMC4, CA13, SGMS2, KRTAP3-1, ATF3, ANAPC11, SCD, WDR25, HARS2, TMX2, PSMD8, YJU2B, EHD1, C1RL, HPGD, HSPA1A, RBM47, UTP3, HAT1,
KIFC3, FGD6, C10orf55, SPRED2, DHX16, NCEH1, PGLYRP2, NT5DC3, CDC23, LGALSL, ANKRD17, FRRS1, GTF2H4, SMAGP, PANK2, TMEM70, SLC39A6, ZFAND6, SLC25A25, MAGIX, IGLV3-19, ABCA4, USP38, PDIA3, KHSRP,
PNPO, TTI2, ACVR1, SPPL2B, CD6, MBD1, STAP2, MLIP, PHB1, SHROOM3, ARHGEF37, EBP, AHSA1, SSR3, HOXA9, HSPA1B, MSANTD4, PBX2, CCN2, H2AC6, SEL1L, EIF3D, FZR1, CD44, USE1,
HAPSTR1, USP44, TICAM2, ZC2HC1C, DNAJC1, TMT1A, TPM1, PHB2, SCOC, BAHCC1, CFAP69, SLC4A3, AOPEP, TFB1M, VWA7, DENR, H2BC13, WDR62, TLK2, ANXA2, RBIS, PAFAH2, LHFPL5, NUTM1, C2CD2L,
CCDC59, RABEPK, KRTAP1-3, ZSWIM3, COQ5, USF1, H3C1, EML1, PBX1, JUP, EIF2B4, ADD1, MTAP, RELCH, NCOR2, FRMD6, HDGFL2, CRPPA, DHX30, TRAPPC9, DUSP6, CENPF, SMARCD3, CEP112, ID3,
RPS14, EIF3F, VPS37C, TBC1D22A, FHL1, ZFHX4, MPP4, ZBTB20, HOXC9, KAT6B, ATP5PF, SAPCD2, EHMT2, SEC24A, ZNF749, STK3, HBP1, CLCN3, CRTC2, DAD1, EPB41L2, ASPSCR1, SFN, GRHL2, UBTF,
KCNAB1, SDCCAG8, RPUSD2, TUT1, SDHD, CREB5, DKK4, INTU, GPR107, MGP, TMC1, TPRG1, PRKCH, DCTN1, MAPK8, VPS36, MYL11, FRMD3, SZRD1, SRSF2, SKIDA1, DEGS1, ZNF555, MPND, VOPP1,
KRTAP2-3, PLOD3, TMEM53, ARL16, TEX12, ARHGAP10, CSNK1E, CD70, DNAJB6, TPM4, OTUD4, IGF2BP2, PNRC2, GOLM1, RHOF, UPP2, PGK1, TMED7, COPZ1, TRAPPC2L, GAS7, NR2F2, LIN37, LATS1, PFDN5,
FRMD4A, PNPT1, ANK1, PCDH7, KCNJ13, ABCA7, ZNF565, ATG2A, ATF6
